Transcription factor: NUDT21 (nudix hydrolase 21)
Species: Homo sapiens
Database: TransmiR v3, ChIP-seq

Level 1: binding at a predicted promoter (1):
hsa-mir-12136
